Transcription factor: RARA (retinoic acid receptor alpha)
Species: Homo sapiens
Database: ChEA3 tissue library, circulatory
Content: genes co-expressed with the factor in samples of this tissue

Co-expressed genes (300):
BICRA, TBKBP1, CLDN15, CEL, REXO1, MED15, CNP, ZNF444, NCKAP5L, SIN3B, ANKRD13B, SPPL2B, FBRS, MTSS2, FHIP2B, ZNF865, PCGF2, SLC26A11, LRCH4, PRR12, BAHD1, FBRSL1, CASKIN2, MAP2K7, ZMIZ2,
ZNF512B, BBC3, ZNF628, ORAI1, ZDHHC1, WIZ, PNPLA2, ZNF579, CC2D1A, PXN, CHKB-CPT1B, SCAMP4, CIC, VPS9D1, MARK4, ZNF358, PEAR1, AHDC1, HDAC7, ARHGAP23, TBC1D10B, NAA60, NCOR2, FOXK2, ZDHHC8,
CBARP, MGRN1, PRKD2, KMT2B, LRFN3, SLC25A42, ACTMAP, RAI1, DNAJC4, TEPSIN, CTXN1, ZNF213, SCNN1D, GNB3, RELA, CCDC154, KLHL26, CSNK1D, SRC, FAM171A2, MBD6, ZNF524, KCND1, TMEM184B, CEACAM19,
DUSP8P5, GRINA, DLG4, NKIRAS2, PRMT2IP, RAPGEFL1, HDAC10, ULK1, RFX1, INPP5E, MED25, CAMTA2, AP5Z1, DNAJC30, KRTAP5-2, MAPK7, RNF208, RNF44, SHC2, BCORL1, SLC9A1, NAPA, ZNF316, MTA1, PLXNB3,
ZBTB45, HGFAC, ZNF319, ZNF385A, TUT1, DAB2IP, HSF1, ENG, ATN1, PLCH2, DENND4B, ATXN2L, FAAP100, MYPOP, PPP1R37, FGD1, CLCN7, SH3GL1, LRSAM1, LTB4R2, ARL8A, MED26, ADAMTS7, PLCD3, VWCE,
CHERP, PWWP2B, MINK1, FRS3, SGSH, RPH3AL, CNOT3, SETD1A, GDPD3, SHISA5, PRCC, ZNF219, SULF2, TMEM79, C17orf100, BCAN, SNAPC4, PIP5K1C, CLEC4GP1, MLXIP, TSC2, GIT1, TMEM150A, COL18A1, MMP25,
ZNF710, IL4I1, FAM167B, ZC3H3, GIGYF1, TMEM259, SAXO4, OSBPL7, PIGQ, AC005077.14, TCF15, SCAF1, SAP25, SLC9A5, ZNF574, PML, SLC12A9, HSD17B1, FOXO6, PTPN23, CRTC2, RHBDD3, ASB6, CACNG6, OVGP1,
GRN, CCDC120, INF2, GGA3, NDOR1, IDUA, PIAS4, ZYX, GPAA1P1, NLGN2, AC255361.1, SPHK2, CLASRP, NECTIN2, WDR24, ADGRG1, ZNF768, PYY2, CRTC1, BAHCC1, AC009336.19, CDH24, ERF, ZGLP1, TGFB1,
COL27A1, HOXB5, TICAM1, ZNF653, CCDC159, ZNF205, TTLL11, GPR173, TCF3, DLGAP4, TOR4A, FAM53A, ZNF513, CCDC85B, C11orf91, SYMPK, ZDHHC24, ZNF598, SUMO2P17, NLGN3, RANBP3, GPAA1P2, IRF2BP1, MAP3K10, MLLT1,
DYRK1B, HPCAL1, FIGNL2, CERS1, LCAT, FHL3, RP11-565P22.6, MARK2, NHERF2, MAPK8IP3, MBOAT7, TOLLIP, RNF166, RP4-583P15.15, ANO8, TBC1D17, FKRP, STRN4, MICALL2, ZFPM1, BCAR1, ZNF575, EPHA2, HPS1, CCDC97,
BRPF3, ZNF580, UCN, MAU2, AKAP17A, SLC4A11, TMEM175, DUSP8, FOXO3B, SAMD10, EVI5L, LYL1, KCTD13, EXD3, HOXB3, BRICD5, SHFL, SLC45A3, MIER2, PLXND1, FBXW9, CPSF1, PIDD1, AC129492.1, ZNF362,
NPDC1, MAP1S, TNFRSF25, APBA3, ATG2A, TPRN, TOP3B, HGS, ZSWIM8, ZSWIM9, KAT2A, PLD3, INCA1, RP11-330H6.5, SUFU, RHPN1, LTBP3, COASY, SHANK3, LZTS2, AOC2, FAM171A1, PRR14, SAMD14, TMEM94
